signal recognition particle
Rattus norvegicus, Gene Ontology annotations

A complex of protein and RNA which facilitates translocation of proteins across membranes.

Identifier: GO:0048500
Parent terms: is a ribonucleoprotein complex; part of cytoplasm
Child terms with annotated genes: signal recognition particle, endoplasmic reticulum targeting (10)
Aspect: cellular component
Evidence codes: IEA electronic annotation; ISO sequence orthology

Genes annotated directly (3):
- Srp19 (signal recognition particle 19): part of, IEA; ISO
- Srp68 (signal recognition particle 68): part of, IEA; ISO
- Srp72 (signal recognition particle 72): part of, IEA; ISO

Genes annotated directly: part of, IEA (5):
- LOC120099767 (signal recognition particle subunit SRP72-like)
- Srp14 (signal recognition particle 14)
- Srp14l1 (signal recognition particle 14 like 1)
- Srp54a (signal recognition particle 54A)
- Srp9 (signal recognition particle 9)

Further genes annotated to more specific terms (2):
Rn7sl1, Metazoa_SRP
